# disorder of sexual development

Organism: Drosophila melanogaster
Source: Alliance of Genome Resources disease annotations
Evidence codes: IEA electronic annotation

A gonadal disease that is characterized by atypical development of chromosomal, gonadal, or anatomic sex.

Associated genes (4):
- Cyp4ad1 (Cytochrome P450 4ad1): implicated via orthology, IEA based on cyp19a1a (Dre)
- Cyp4ae1 (Cytochrome P450 4ae1): implicated via orthology, IEA based on cyp19a1a (Dre)
- spidey (spidey): implicated via orthology, IEA based on HSD17B3 (Hsa)
- Cyp312a1 (Cytochrome P450 312a1): implicated via orthology, IEA based on cyp19a1a (Dre)

Further genes annotated to more specific terms (86):
Alp1, Alp10, Alp11, Alp12, Alp2, Alp4, Alp5, Alp6, Alp7, Alp8, Alp9, Alr, AnxB10, AnxB11, AnxB9, ARY, atk, Brca2, btl, cDIP, CG10638, CG10863, CG13284, CG15818, CG18095,
CG31661, CG31809, CG31810, CG31926, CG31928, CG32075, CG42346, CG7488, CG7724, CG9436, chm, ClpP, conv, Cpr, cv-c, Cyt-b5, Dcp-1, Decay, Drice, Fancl, Fkbp59, ftz-f1, hbn, hh, HisRS,
Hr96, Hsf, htl, HtrA2, Ilp4, InR, Kal1, Kdm5, kz, Lam, LamC, lectin-22C, LeuRS-m, Lgr1, Lgr3, Lgr4, Mfe2, mRpS22, mRpS29, mtDNA-helicase, Nup107, phu, pnr, PolE1, Pph13,
rasp, Set, sona, Sox100B, spo, stl, svp, toy, ush, wit, Wnt2

Identifier: DOID:1923
Synonyms: ambiguous genitalia; disorder of sexual differentiation; Disorders of Sex Development; disorders of sexual development; genital ambiguities; Genital Ambiguity
Parent terms: is a gonadal disease; is a Urogenital Abnormalities
Child terms with annotated genes: Mullerian aplasia and hyperandrogenism (1); methemoglobinemia and ambiguous genitalia (1); cryptorchidism (33); hyperandrogenism (1); gynecomastia (9); gonadal dysgenesis (39); pseudohermaphroditism (7); androgen insensitivity syndrome (2); Adrenogenital Syndrome (13); Sex Chromosome Disorders of Sex Development (1); 46, XY Disorders of Sex Development (32); 46, XX Disorders of Sex Development (9)
